# dystonia 37, early-onset with striatal lesions

Organism: Danio rerio
Source: Alliance of Genome Resources disease annotations
Evidence codes: IEA electronic annotation

A dystonia characterized by the onset of progressive dystonia, dysphagia, and choreoathetosis in the first months or years of life that has material basis in homozygous or compound heterozygous mutations in the NUP54 gene on chromosome 4q21.

Associated genes (1):
- nup54 (nucleoporin 54): implicated via orthology, IEA based on NUP54 (Hsa)

Identifier: DOID:0060956
Synonyms: DYT37
Parent terms: is a autosomal recessive disease; is a dystonia
